Gene list: hydroxyl
Species: Homo sapiens
Database: Harmonizome dataset GeneRIF Biological Term Annotations
Set type: biological term
Association: gene-biological term associations from literature-supported statements describing functions of genes
Measurement: association by literature curation

Genes (29):
ABCG2, ANXA6, APOH, APP, ASPG, ATM, CD207, CYB5A, CYP2A6, CYP2D6, GPR31, GSKIP, GSTA1, GSTA4, HMOX1, HSD11B1, INS, INSIG2, ITGB3, KCNMA1, MUC1, OGT, PCK1, SLC22A8, SNCA,
SOD1, SOD2, UHRF2, VDR
